Organism: Mus musculus
Source: miEAA, NPInter mature

microRNAs (28):
mmu-miR-106a-5p, mmu-miR-106b-5p, mmu-miR-1298-5p, mmu-miR-153-3p, mmu-miR-17-5p, mmu-miR-193a-3p, mmu-miR-196a-5p, mmu-miR-196b-5p, mmu-miR-204-5p, mmu-miR-20a-5p, mmu-miR-20b-5p, mmu-miR-211-5p, mmu-miR-24-3p, mmu-miR-31-5p, mmu-miR-340-5p, mmu-miR-381-3p, mmu-miR-448-3p, mmu-miR-5124b, mmu-miR-532-5p, mmu-miR-539-3p, mmu-miR-6361, mmu-miR-6369, mmu-miR-6383, mmu-miR-6410, mmu-miR-6413,
mmu-miR-7670-3p, mmu-miR-877-5p, mmu-miR-93-5p

microRNA set: NONMMUG026150
